PMC3871217 F12
Homo sapiens, Enrichr library PFOCR Pathways 2023

Study: PMC3871217
Set type: genes read from a pathway figure of a published paper
Resource: https://pfocr.wikipathways.org/

Genes (9):
- GAPDH-PS15
- PDC (phosducin)
- SLC2A3 (solute carrier family 2 member 3)
- GAPDH (glyceraldehyde-3-phosphate dehydrogenase)
- PIGQ (phosphatidylinositol glycan anchor biosynthesis class Q)
- GPI (glucose-6-phosphate isomerase)
- OGT (O-linked N-acetylglucosamine (GlcNAc) transferase)
- ITGB1 (integrin subunit beta 1)
- EGFR (epidermal growth factor receptor)
